microRNA set: regulation of TORC1 signaling
Species: Mus musculus
Database: miEAA, miRPathDB GO Biological process mature

microRNAs (1):
- mmu-miR-1943-5p
